SIGLEC8
Homo sapiens, miEAA, miRTarBase mature

microRNAs (16):
hsa-miR-1200 hsa-miR-215-5p hsa-miR-335-5p hsa-miR-3672 hsa-miR-378a-5p hsa-miR-431-5p hsa-miR-4324 hsa-miR-4326 hsa-miR-4329 hsa-miR-4421 hsa-miR-500a-3p hsa-miR-544b hsa-miR-5699-3p hsa-miR-6804-3p hsa-miR-6864-3p hsa-miR-873-3p
